MRX9 (Saccharomyces cerevisiae): relations recorded in curated interaction databases

MRX9 interacts with CCR4 (BioGRID) [PMID 29158339]; CCT4 (IntAct) [PMID 19536198]; COX20 (BioGRID) [PMID 27550809].